Organism: Caenorhabditis elegans
Source: WormEnrichr library Anatomy AutoRIF
Set type: genes linked to the term through PubMed papers that mention both

Genes (66):
unc-40, ubr-1, lig-4, vab-3, sax-7, unc-44, pfn-3, mig-2, mig-10, ubc-1, mls-2, hlh-16, flp-7, stl-1, flp-6, hlh-17, ptr-10, unc-73, flp-1, ceh-10, nrx-1, dhp-1, sax-2, flp-3, unc-1,
pfn-1, itr-1, sup-1, unc-24, flp-16, vab-1, tyra-2, cfz-2, flp-18, sax-3, rpm-1, rme-2, flp-12, smp-1, dnj-14, ykt-6, sax-1, ser-2, plx-1, hsp-90, hal-3, glb-1, avr-14, daf-2, unc-6,
flp-11, ced-10, dhp-2, pfn-2, flp-14, unc-34, cwn-2, dyn-1, ebax-1, madd-2, cha-1, rfp-1, tyra-3, glo-1, sdn-1, slo-2

Set: nerve ring
